# GOBP_CELL_CELL_ADHESION_MEDIATED_BY_CADHERIN

Organism: Homo sapiens
Source: MSigDB 2026.2.Hs, GO biological process

cell-cell adhesion mediated by cadherin

Members (57):
ADAM19, AFDN, BMP6, CDH1, CDH10, CDH11, CDH12, CDH13, CDH15, CDH17, CDH18, CDH19, CDH2, CDH20, CDH22, CDH24, CDH26, CDH3, CDH4, CDH5, CDH6, CDH7, CDH8, CDH9, CDHR2,
CDHR3, CELSR1, CELSR2, CELSR3, CTNNB1, CTNND1, DCHS2, DENND6A, EPCAM, FAT1, FAT2, FAT3, FAT4, FER, FLOT1, FOXA1, FOXA2, MAD2L2, MMP24, NEXMIF, NOTCH1, NOTCH4, PLEKHA7, PLG, PPM1F,
PTPRU, RGCC, SERPINF2, SMAD7, TGFB1, TJP1, VEGFA

Exact source: GO:0044331
